Organism: Mus musculus
Source: NCI-Nature Pathway Interaction Database, Enrichment Map gene sets
Note: members projected from human orthologs

Genes (33):
- Abi1 (abl interactor 1)
- Adam28 (a disintegrin and metallopeptidase domain 28)
- Arf6 (ARF GTPase 6)
- Bcar1 (breast cancer anti-estrogen resistance 1)
- Cd14 (CD14 antigen)
- Cd81 (CD81 antigen)
- Crk (Crk proto-oncogene, adaptor protein)
- Dock1 (dedicator of cytokinesis 1)
- Fn1 (fibronectin 1)
- Git1 (GIT ArfGAP 1)
- Igsf8 (immunoglobulin superfamily, member 8)
- Itga4 (integrin alpha 4)
- Itgb1 (integrin beta 1 (fibronectin receptor beta))
- Jam2 (junction adhesion molecule 2)
- Jaml (junction adhesion molecule like)
- Mdk (midkine)
- Myh2 (myosin, heavy polypeptide 2, skeletal muscle, adult)
- Prkaca (protein kinase, cAMP dependent, catalytic, alpha)
- Prkacb (protein kinase, cAMP dependent, catalytic, beta)
- Prkar1a (protein kinase, cAMP dependent regulatory, type I, alpha)
- Prkar1b (protein kinase, cAMP dependent regulatory, type I beta)
- Ptk2 (PTK2 protein tyrosine kinase 2)
- Ptk2b (PTK2 protein tyrosine kinase 2 beta)
- Ptpra (protein tyrosine phosphatase receptor type A)
- Pxn (paxillin)
- Rac1 (Rac family small GTPase 1)
- Spp1 (secreted phosphoprotein 1)
- Src (src proto-oncogene, non-receptor tyrosine kinase)
- Thbs1 (thrombospondin 1)
- Thbs2 (thrombospondin 2)
- Tln1 (talin 1)
- Vcam1 (vascular cell adhesion molecule 1)
- Ywhaz (tyrosine 3-monooxygenase/tryptophan 5-monooxygenase activation protein, zeta polypeptide)

Pathway: Alpha4 beta1 integrin signaling events
